GO term: negative regulation of pro-B cell differentiation
Species: Macaca mulatta
Database: Gene Ontology annotations
Description: Any process that stops, prevents or reduces the frequency, rate or extent of pro-B cell differentiation.
Identifier: GO:2000974
Synonyms: negative regulation of pro-B lymphocyte differentiation
Parent terms: is a negative regulation of lymphoid progenitor cell differentiation; is a regulation of pro-B cell differentiation
Regulates: negatively regulates pro-B cell differentiation
Aspect: biological process
Evidence codes: IEA electronic annotation

Genes annotated directly (2):
- HES1 (hes family bHLH transcription factor 1): involved in, IEA
- NOTCH1 (notch receptor 1): involved in, IEA
